Compounds and their targets, DGIdb
Organism: Homo sapiens
Each line gives the genes, then the name.

HMGCR (inhibitor; GuideToPharmacology) -> COMPOUND 2 [DREYER ET AL., 1991]
HMGCR (inhibitor; GuideToPharmacology) -> COMPOUND 9A [PATIL ET AL., 1989]
HMGCR (inhibitor; GuideToPharmacology) -> COMPOUND 29 [PMID: 1527791]
HMGCR (inhibitor; GuideToPharmacology) -> COMPOUND 2C [PMID: 2153213]
HMGCR (inhibitor; GuideToPharmacology) -> COMPOUND 18 [PMID: 8426367]
HMGCR (inhibitor; GuideToPharmacology) -> COMPOUND 1E [PMID: 2153213]
HMGCR (inhibitor; GuideToPharmacology) -> COMPOUND 1F [PMID: 2153213]
HMGCR (inhibitor; GuideToPharmacology) -> COMPOUND 17 [PMID: 15686906]
HMGCR (inhibitor; GuideToPharmacology) -> GLPDGG PEPTIDE [PMID: 20494585]
HMGCR (inhibitor; GuideToPharmacology) -> DFGYVAE
HMGCR (inhibitor; GuideToPharmacology) -> COMPOUND 11NN [PMID: 1656041]
HMGCR (inhibitor; GuideToPharmacology) -> COMPOUND 2F [PMID: 2153213]
HMGCR (inhibitor; GuideToPharmacology) -> FPYVAE PEPTIDE [PMID: 20494585]
HMGCR (inhibitor; GuideToPharmacology) -> COMPOUND 29 [PMID: 15686906]
HMGCS1 (inhibitor; GuideToPharmacology) -> (S)-3-HYDROXY-3-METHYLGLUTARYL-COA
HMOX1 (TTD, TdgClinicalTrial); HMOX2 (TdgClinicalTrial) -> STANNSOPORFIN
HMOX1 (inhibitor; GuideToPharmacology) -> COMPOUND 1 [PMID: 16821802]
HNF1A (TTD) -> NORLEUCINE
HNF4A (inhibitor; GuideToPharmacology) -> BI6015
HOXB1 (NCI); HMGB1 (NCI); TG (NCI) -> HEXAMETHYLENEBISACETAMIDE
HPD (inhibitor; ChEMBL, TEND, TTD, TdgClinicalTrial) -> NITISINONE
HPGD (DTC) -> 2',BETA-DIHYDROXYCHALCONE
HPGD (DTC) -> TDR84367
HPGD (DTC) -> CHLORPROPHAM
HPGD (DTC) -> LEOIDIN
HPGD (DTC) -> DIETHYLTOLUAMIDE
HPGD (DTC) -> SUPROFEN METHYL ESTER
HPGD (DTC) -> NSC-117199
HPGD (DTC) -> NSC-326757
HPGD (DTC) -> 7-CHLOROKYNURENIC ACID
HPGD (DTC) -> PEUCENIN
HPGD (DTC); ATAD5 (DTC) -> TCMDC-125195
HPGD (DTC); CYP1A2 (DTC) -> LORECLEZOLE
HPGD (DTC); CYP3A4 (DTC) -> ALTANSERIN
HPGD (DTC); DAO (DTC) -> 3-HYDROXYCOUMARIN
HPGD (DTC); EHMT2 (DTC) -> GNF-PF-4218
HPGD (DTC); EHMT2 (DTC) -> N-ACETYLSEROTONIN
HPGD (DTC); GBA1 (DTC) -> SULFANITRAN
HPGD (DTC); GMNN (DTC) -> 1,3-DIBENZYLTHIOUREA
HPGD (DTC); NFE2L2 (DTC) -> TCMDC-123528
